GO term: regulation of proteasomal ubiquitin-dependent protein catabolic process
Species: Dictyostelium discoideum
Database: Gene Ontology annotations
Description: Any process that modulates the frequency, rate or extent of the breakdown of a protein or peptide by hydrolysis of its peptide bonds, initiated by the covalent attachment of ubiquitin, and mediated by the proteasome.
Identifier: GO:0032434
Parent terms: is a regulation of proteasomal protein catabolic process; is a regulation of ubiquitin-dependent protein catabolic process
Regulates: regulates proteasome-mediated ubiquitin-dependent protein catabolic process
Child terms with annotated genes: positive regulation of proteasomal ubiquitin-dependent protein catabolic process (5); regulation of anaphase-promoting complex-dependent catabolic process (2)
Aspect: biological process
Evidence codes: IBA biological aspect of ancestor

Genes annotated directly (3):
- commd1 (COMM domain-containing protein 1): involved in, IBA
- DDB_G0269608 (hypothetical protein): involved in, IBA
- DDB_G0292886 (hypothetical protein): involved in, IBA

Further genes annotated to more specific terms (5):
DDB_G0277075, DDB_G0293362, cdh1, cdc20, DDB_G0286565
